Organism: Homo sapiens
Source: ChEA3 tissue library, upper GI
Content: genes co-expressed with the factor in samples of this tissue

Co-expressed genes (300):
ST13P21, ARMC12, CTD-2213F21.1, DNM1P34, EIF4A1P2, RLBP1, THAP10, RPS2P4, TMEM132C, PTPDC1, USP1, OR7E104P, RBL1, PPP1R2P4, RPS3AP42, RP11-56B16.2, NCAPH, TRAIP, PBK, AC027612.3, RP11-382A20.3, ACOX2, LRRCC1, MCM3, GMNN,
RTP4, C9, C18ORF21, STK11IP, RANBP6, LRR1, NEIL3, H3-3B, EXO1, RP11-390M11.1, RP11-624J6.2, RHEB, TERF1P4, RP11-638L3.4, CDC25C, CCDC127, ATAD2, RP11-228M15.1, PXDN, PTN, EMBP1, PRADC1, SYN3, RP11-235D19.2, PHF19,
RP11-791G16.2, GLUD1P3, EXOC8, AC243687.1, TUBB, PPIL4, ZNF615, CDH19, NDC80, IPO9, RNASEH2A, RPS4XP1, TIPE3, LIG1, PRAMEF19, RAD54L, RNF113A, PHF21A, TRPC4, MEGF10, ARID2, RIMBP3B, LCK, KIF11, PSMD10,
SLC16A9, HSPA1A, SKA3, LRRC41, RP11-395M19.1, LLPAC-136A2.1, RP11-504P24.5, MTND2P11, RRM2, SASS6, LRRC45, HNRNPA2B1, NUSAP1, SERPINA12, TCF7L1, RPUSD2, DCLRE1B, CKAP2L, EGFLAM, IFT81, MYCN, NUDT21, WDHD1, CDAN1, SUGCT,
RPL23AP91, RP11-142L4.3, COP1P1, KCTD9P5, SSX13P, TYMS, BIRC5, MYO5BP3, ARHGEF1, E2F1, RPL12P24, RP11-290L1.4, UHRF1, PCLAF, CENPK, APEX1, AC005281.1, RP11-351E7.2, AC013429.5, KLF3P1, RPSAP53, TSLIG3B, RHBDL3, NAP1L1, RP11-463J7.3,
RIMBP3, STMN3, PRDM12, CWF19L2, SALL3, VCPKMT, CSTL1, RP11-461G12.2, HNRNPC, TMEM106C, NAXD, CTDSPL2, BRD8, HMGA1P3, TMED1, CDT1, DDX50, NDUFB1P2, DCTPP1, TMEM201, OLFML2A, HIRIP3, ORAI1, CTD-2086L14.1, TULP3,
MCHR2, RP11-582E3.4, PYURF, RHOQP1, MRPL11, PA2G4, CYTH3, RPL12P15, C15orf61, NUP42, PHGDH, RPS24P13, RP11-23E10.4, RP11-182N22.7, FBXO5, P2RX2, RASGRF1, BCAT1, ZDHHC6, MTCYBP14, AURKB, OR2A9P, CTNNAL1, KDM2B, APPL2,
TCOF1, PON3, EEF1A1P19, TXNDC16, GTPBP2, PKMYT1, ACKR2, SERPINE2, RP11-777B9.4, RFC3, ABI2, RP3-423B22.5, RRAGC, CCNA2, CTXN3, RAN, DEK, ADAMTS12, OCA2, MIR9-1HG, AC073465.3, C11orf97, RPL3L, UNC119, RP4-682C21.2,
AGGF1P8, EIF3J, INCENP, SCFD1, RP5-859M6.1, RP11-130L8.3, RPL21P131, CENPL, KCNH8, PAICS, CCT4, RP11-389O22.4, BMP4, UBE2L3, HADH, NDUFV1, PNPT1, CDCA7, HJURP, HMGN2, MPZ, MCUB, CENPI, RP11-455G16.1, AC011043.1,
MYCBPAP, XPO1, RAD54B, RTTN, BBS10, OTX1, HNRNPH2, FREM1, TFB1M, GOLGA8T, POLQ, AC013267.1, MTHFD2, ASAP1, HNRNPA3P4, TM9SF1, TK1, TIMCC, OLIG2, GTF2H4, RP11-1109M24.13, SLC25A12, CD180, BRCA2, CGGBP1,
BTK, NTF3, RP11-474G23.1, ZNF784, ARL1, RP11-346D6.4, SELENOF, FANCI, BFAR, ADAMTS14, HNRNPA1, RSPH10B2, CPAP, FAM185A, AC006014.8, KIF15, TIMELESS, MRPL15, PHTF2, ARPIN-AP3S2, RAD1, CDC6, SOX1, PARP2, NR2C1,
OIP5, ZFAND1, ALG12, METTL14, MSX2, ATF2, CDCA4, HAPLN4, ASPM, PSMB4, LINGO1, MCM2, EPS8, SPDL1, KRABD2, ZNF887P, HDHD5, RP11-279E1.1, RPS7P7, AL513523.1, AL513523.2, VWCE, ZMAT1, WI2-2373I1.1, CCNF

Transcription factor: TGIF2 (TGFB induced factor homeobox 2)
